Gene set: GOCC_MITOCHONDRIAL_PERMEABILITY_TRANSITION_PORE_COMPLEX
Species: Homo sapiens
Database: MSigDB 2026.2.Hs, GO cellular component
Description: mitochondrial permeability transition pore complex
Exact source: GO:0005757

Members (8):
SLC25A31, SLC25A4, SPG7, BAX, VDAC1, SLC25A5, SLC25A6, PPIF
